Gene set: MACROD1
Species: Homo sapiens
Database: Harmonizome dataset Pathway Commons Protein-Protein Interactions
Description: MACRO domain containing 1.  (NCBI Entrez Gene Database, 28992)
Link: http://www.ncbi.nlm.nih.gov/gene/28992
Set type: interacting protein
Association: protein-protein associations from low-throughput or high-throughput protein-protein interaction data
Measurement: association by data aggregation

Genes (557):
ABCE1, ACAT1, ACO2, ACP1, ACSM3, ACTC1, ACTR2, ACTR3, ADAMTSL4, AGFG1, AIMP2, AK2, AKR7A2, ALDH18A1, ALDOA, ALYREF, ANKHD1, ANKRD17, ANP32B, ANXA1, ANXA2, AP2B1, AP2M1, AP2S1, APOE,
APRT, ARCN1, ARF5, ARL2, ARPC4, ASNS, ATAD3A, ATP5F1B, ATP5F1C, ATP5ME, ATP5PO, ATXN2L, BAG3, BLVRB, BOLA2, BUB3, BYSL, CACYBP, CAD, CAPN1, CAPNS1, CAPRIN1, CAPZA1, CAPZB, CBL,
CBX3, CCAR1, CCT2, CCT3, CCT4, CCT5, CCT6A, CCT7, CCT8, CD2AP, CDK1, CFL1, CHCHD3, CHD4, CHMP2A, CHMP4B, CIRBP, CLIC1, CLTA, CLTC, CNBP, CNOT1, COASY, COPA, CPSF7,
CRKL, CSE1L, CSNK1A1, CSNK2B, CTSD, CTSH, DARS1, DAZAP1, DBN1, DDOST, DDX1, DDX17, DDX18, DDX21, DDX39B, DDX3X, DDX42, DDX5, DECR1, DHX15, DHX16, DHX30, DIAPH1, DIMT1, DNAJC7,
DNM2, DNMT1, DRG1, DYNC1H1, EBNA1BP2, EDC4, EEF1B2, EEF1D, EEF1E1, EEF2, EFTUD2, EIF2S1, EIF3A, EIF3B, EIF3C, EIF3D, EIF3E, EIF3I, EIF3K, EIF3L, EIF4A1, EIF4A3, EIF4E, EIF4G1, EIF4G2,
EIF4H, ELAVL1, EMD, ENO1, EPB41, EPRS1, EPS15L1, ERLIN1, ESD, ESR1, ESYT1, ETF1, FARSB, FASN, FBL, FERMT3, FKBP4, FLNA, FLNB, FLNC, FSCN1, FUBP1, FUBP3, FUS, G3BP1,
GALK1, GANAB, GAPDH, GART, GCN1, GLRX3, GNAI3, GNB1L, GOLGA7, GP1BB, GRB2, GSTK1, GSTP1, GTF2B, H1-10, H1-4, H1-5, H2BC13, H3-4, H4C6, HADHA, HBA2, HBE1, HBG1, HBG2,
HBZ, HEATR1, HIP1, HIP1R, HK2, HMGA1, HMGB1, HMGB2, HNRNPA0, HNRNPA1, HNRNPA2B1, HNRNPA3, HNRNPAB, HNRNPC, HNRNPD, HNRNPDL, HNRNPF, HNRNPH1, HNRNPH3, HNRNPK, HNRNPL, HNRNPM, HNRNPR, HNRNPU, HP1BP3,
HSD17B10, HSP90AA1, HSP90AB1, HSPA1B, HSPA5, HSPA8, HSPA9, HSPB1, HSPD1, HSPE1, IARS1, IGF2BP1, IGF2BP2, IGF2R, IGHG1, ILF3, IMMT, INPPL1, IPO5, IPO7, IQGAP1, IST1, ITGA4, ITGA5, ITGB1,
ITSN2, KHSRP, KIDINS220, KIF2C, KPNA2, KPNB1, KRT1, KRT10, KRT16, KRT18, KRT19, KRT2, KRT6A, KRT8, KRT9, LARP1, LARS1, LDHA, LDHB, LGALS1, LMNA, LMNB1, LONP1, LRPPRC, LRRC59,
LSM3, LYPLA1, LYPLA2, MACF1, MACROH2A1, MAP4, MAPK1, MAPRE1, MARS1, MATR3, MBNL1, MCM2, MCM3, MCM4, MCM5, MCM6, MCM7, MDH2, MDN1, MEMO1, MIF, MRPL19, MRPL43, MRPS23, MRTO4,
MSN, MTHFD1, MTREX, MYBBP1A, MYH10, MYL4, MYO18A, NAA15, NAA38, NACA, NAPA, NAT10, NDUFA2, NDUFS1, NDUFS3, NONO, NOP56, NPM1, NQO1, NSUN2, NTPCR, NUCLEOLIN, NUDC, NUDT21, NUP155,
NUP205, NUP210, NUP214, NUP93, PABPC1, PABPC4, PAFAH1B3, PARP1, PCBP1, PCBP2, PCM1, PCMT1, PDCD10, PDCD6, PDCD6IP, PDHA1, PES1, PFDN2, PFKL, PFKP, PFN1, PGAM5, PHB1, PHB2, PHF5A,
PHGDH, PI4KA, PICALM, PIK3R2, PIN1, PKM, PLEC, PMVK, PNP, PPA1, PPIA, PPID, PPIH, PPIL1, PPP1CA, PPP1CB, PPP1CC, PPP2R1A, PPT1, PRDX1, PRDX2, PRDX3, PRDX6, PRKDC, PRMT1,
PRMT5, PRPF3, PRPF8, PRRC2C, PSMA1, PSMA3, PSMA4, PSMA5, PSMA6, PSMA7, PSMB1, PSMB2, PSMB6, PSMC5, PSMC6, PSMD11, PSMD12, PSMD13, PSMD2, PSMD9, PSME3, PTBP1, PTGES3, PTPN11, PTPN23,
PUM1, PYCR1, QARS, QKI, RAB10, RAB35, RAB5C, RAC2, RACK1, RALY, RAN, RANBP1, RAP1B, RARS1, RAVER1, RBM14, RBM3, RBM4, RBMX, RCC2, RFC4, RPA1, RPL10, RPL10A, RPL11,
RPL12, RPL13, RPL14, RPL15, RPL17, RPL18, RPL18A, RPL19, RPL22, RPL23, RPL23A, RPL26, RPL27A, RPL28, RPL30, RPL31, RPL32, RPL35, RPL36, RPL38, RPL4, RPL5, RPL6, RPL7, RPL7A,
RPL8, RPLP0, RPN1, RPS10, RPS11, RPS13, RPS14, RPS15A, RPS16, RPS18, RPS19, RPS2, RPS20, RPS21, RPS23, RPS25, RPS26, RPS27, RPS28, RPS3, RPS3A, RPS4X, RPS5, RPS6, RPS8,
RPS9, RPSA, RSL1D1, S100A7, S100A8, SAR1B, SART3, SCAP, SCRIB, SDCBP, SDHA, SDHB, SEC24C, SEC31A, SEC61B, SEPTIN7, SF1, SF3B3, SFPQ, SLC25A5, SLC2A1, SLIRP, SMARCA4, SMARCA5, SND1,
SNRNP200, SNRNP70, SNRPA1, SNRPD1, SNRPD2, SNRPF, SNU13, SNX3, SPTBN1, SRI, SRM, SRP14, SRP9, SRSF1, SRSF6, SRSF9, SSRP1, STAT5B, STIP1, STMN1, STOM, STON2, SYK, SYNCRIP, TAGLN2,
TARDBP, TARS1, TBC1D15, TCERG1, TCP1, TFAM, TFRC, TIA1, TIAL1, TLN1, TMPO, TNPO1, TOMM34, TOP1, TOP2A, TPR, TRAP1, TRIM28, TTC9C, TTLL12, TUBB, TUBB4B, TUBB6, TUFM, TXN,
TYMS, U2AF2, UBAP2L, UBE2M, UBL5, UCK2, UPF1, UTP18, VAMP8, VARS1, VASP, VCAM1, VCL, VCP, VDAC1, VDAC2, VIM, VPS35, VTA1, WDR36, XPO5, XRCC5, XRCC6, YARS1, YBX1,
YES1, YTHDF2, YWHAB, YWHAE, YWHAG, YWHAZ, ZYX
